Organism: Homo sapiens
Source: Enrichr library ChEA 2022
Set type: target genes near binding peaks of a transcription factor in ChIP experiments
Resource: https://maayanlab.cloud/chea3/

Genes (782):
MAPDA, CLP1, CHN1, PFDN6, ATF6, CCP110, KBTBD6, MDH1, MYO10, DHRS1, TMT1A, TMTC1, OLFM3, TPM4, KMT2B, CLDN12, LRRIQ4, CHMP4B, MYH10, TNF, UQCR10, DDX60L, ATL2, EVI5L, ARV1,
MYT1L, ASXL1, ACTR1A, IDS, ENOX1, UIMC1, TRAF4, SLC7A2, EBLN2, MVB12A, ASPH, THSD7A, CNOT10, CADPS, RFESD, ST3GAL6, USP48, ANO4, STARD13, VPS37A, GSTCD, PRSS12, RPS6, CYB561, NBN,
LIG3, PPARD, ZNF737, TRAF3IP2, LPP, DNAJA1, CACNA2D3, RERG, APBA2, ELOC, DYRK4, ANAPC16, CDKL1, LCNL1, CGGBP1, TMEM232, ADGRA3, EPAS1, WDR20, KCTD7, AUP1, MYNN, PPP3CB, VPS13A, STK39,
PPM1L, RASSF3, RPRD1B, KLHL13, AAMP, GPM6B, SPINK4, EPB41, SLIT3, PBX3, GRK5, KIAA0319, PSTK, SIN3B, MAP4, WBP2NL, ASIC4, MRPL24, PTK2, PSMG1, ABLIM1, WNK1, LIX1, ARHGAP40, IBTK,
DOCK2, PSAP, PRRC1, SIK2, ABLIM2, ISL1, PYGL, DLG1, HTR3B, ZNF582, EIF2B4, KCNIP4, GPRC5A, ICA1, CRIP1, NCLN, ZNF669, ZMYM2, KHDRBS3, BRWD1, DSTN, HPS4, BSG, PANK4, MTCL1,
ZBTB25, CLU, NFIB, NRSN1, KXD1, ABCA12, GSK3A, RTL9, POPDC2, SEL1L, CCDC88C, TMEM127, PTCH1, TLR7, TOM1L1, NT5C2, MYO1B, PKIA, ARPC2, ACSL6, NAALAD2, PI15, PLCH2, VIP, ERP44,
H4C4, TGM2, SH3GLB2, ING4, YPEL5, ZNF823, KCNK2, TNS1, ZNF526, FGF3, SLC1A4, BAZ1A, SYNRG, PRRT4, CEP126, INSM2, UBE2Q2, TVP23C, CASD1, ICAM2, SNW1, PTPN13, BLMH, FAM149A, PPP3CA,
GRK6, DDX41, ABT1, TRIM2, COG6, PHF6, NPRL2, HMG20B, SHPRH, ALCAM, PAM, ADAR, TUT1, ITGAV, CATSPER3, RAPGEF4, KLHL6, KCNG4, TGFB2, TOGARAM1, PAMR1, GRWD1, FILIP1L, NSRP1, PLEKHA7,
BTRC, SH3RF1, CALR3, EFCAB10, GBP4, THEMIS, MBNL3, HNRNPL, SPPL3, RARA, ACACA, SYT15, RPL23A, CYTH3, DOCK5, ZNF749, EXOC4, P2RY6, NOL4, PPIL3, SHROOM3, AKR1D1, CYB5D1, CHD3, MAP2,
MPHOSPH9, LDLRAD1, BOD1, S100A16, DDX23, FAM229B, MTA3, LRIG1, FAM107B, PDE4B, CSRNP3, ADCK1, FOS, FFAR2, TPGS1, CIB1, ATXN10, PIK3C2G, PACSIN2, FEV, EFNB2, TCF4, LIN28B, STC1, MIOS,
DYNC1I2, ANK2, KLC2, MYORG, RASA3, PHF12, RNASE7, UBA3, COLEC12, CUBN, ZNF420, SLC1A5, ZNF850, WDR35, STK25, JMJD1C, IL13, FGL1, HINT1, GEMIN8, ACOT11, MSRB2, PAXIP1, NUDT9, ORMDL3,
ENAH, HAO1, KIF21A, MID1, CRTC2, ELAVL4, NHLRC4, MYO3B, USP3, NYAP2, VDAC1, TLE6, SLC12A3, SVIP, VIM, IGSF9B, AP2A2, PRKCE, SGSM1, SULT2B1, CXXC1, XPO1, SNAI2, HSF1, ZCCHC14,
OXR1, ATP10D, SRP72, POLR3C, BOLA1, PAFAH2, FBXW7, RNF149, TCEA2, PRPF38B, CREB3L3, RAPGEF2, ZFP37, FRMD6, FZR1, CALM1, PCDH20, CLDN11, PPP1R3C, MOXD1, MLF1, ST6GALNAC5, CBX5, RPGRIP1L, HSPA13,
RD3, SAMSN1, PLCB4, EPHX2, ADGRD1, RGPD6, NOC2L, DPYS, TAOK3, NRCAM, CLASP1, SSUH2, GPR85, DNM3, TLE4, NBEA, HIKESHI, STARD4, TFDP2, CPOX, RGS3, AHCYL2, HOGA1, HDAC9, CLCN3,
GLRX, UCKL1, GABRA1, TEX44, FYN, CLPB, WNT5B, METTL23, PLEKHA6, EML2, SLC12A8, CERS3, MAPK13, RBM45, AP2S1, SPAG4, FBXW11, RPH3A, BTG2, RPS6KA3, IL17RD, EML5, RGS4, ACAD10, ERAP2,
TYW1B, SHD, ZNF140, TXNDC15, DPH5, PIK3R1, AKAP5, ITSN1, MTOR, ZNF112, SPCS3, PRPF31, OSBPL5, STAC, ZSCAN22, LDB2, MAPK10, FOXO3, PLEKHA5, AMOTL1, CREB3L1, ARFGEF2, ZNF133, DIABLO, XTBD1,
CAPN6, REXO2, PSMC4, KIF16B, SVOPL, PPARGC1A, AQP10, MAP2K6, AOPEP, BDNF, MAGED1, INTS9, HDGF, HNRNPH1, RUNX1T1, PNPLA6, PTPDC1, ACVRL1, LRBA, TOMM70, PPP1R12B, STOM, HROB, ENG, ETV1,
RGS6, B3GNT8, SRSF4, ATG4C, RUFY4, CTDP1, UGT2A1, TSC22D1, AKAP4, CFAP99, ANKRD18A, ARL13A, ESCO2, ARHGEF3, TSACC, MED15, FLT1, SLC17A2, ZNF226, SLMAP, USP53, KCNH8, PIK3CA, TSNAXIP1, KIF26B,
SGIP1, CRHR1, ZHX3, SLC12A5, ZNF736, RAD52, MLLT11, PEX7, MAX, HNMT, TNFAIP1, ING3, ATP6V0E1, ZNF235, DRC4, ATF7IP, TRAPPC9, HTR4, TWF2, NECAB1, CEP44, LYSMD1, PDZRN3, NRXN1, TXNRD2,
BAGE, TNPO2, MLH3, B3GNT4, TCEANC2, OPRM1, HMGCR, TLE1, SIPA1L3, IGF2BP3, CREG1, BICC1, RNF103, ZNF335, HTR2B, TRPM3, PI16, FAM163B, MT2A, DEFB136, POU4F1, PRR36, TSPYL4, CTDSPL2, SOX5,
SPHK2, ACOT7, ZNF224, MICOS13, ST7, NEMF, FAM32A, MRTFB, RHBG, IGFBPL1, NAA35, KRT19, ATP5F1C, ELOVL5, ELAVL2, OBI1, UBR3, CEP250, CDK15, SCHIP1, CA12, SGK1, B3GALT2, BCO2, ZFX,
HACE1, FAM167A, CMSS1, NAPEPLD, ADD1, PCYOX1, ZNF527, SEMA5B, AGT, TMEM11, CHD2, SACS, PCNX1, FEM1A, FRYL, SMIM18, ST3GAL2, ERVFRD-1, ZMAT4, ADGRB3, DOK4, PARM1, CD200R1, EPHA3, VAPA,
GJA3, CCDC68, AP2M1, RFX1, ANTXR2, AHSA1, SMAD1, RBM27, ZNF792, CTU1, KCNK3, GOLGA5, ELF2, SLC8A1, KLHL3, GATB, COX7C, FRMD7, STK40, BMPR1B, FMO1, TMEM130, RUFY3, JARID2, BRD4,
SMYD3, CBFA2T2, RIC8B, MBD5, KRT15, LIMCH1, RAC2, CDK8, FMN2, EXOG, CEP97, IER5, MARCHF11, DCAF7, MACF1, SMAD7, PCDH17, LETM2, INO80, BCAS3, MAMSTR, SH3TC2, RFLNA, RFPL2, NDC1,
SORBS2, CDH9, LUM, TCF12, MAPKAP1, UBR2, IQCH, EIF4ENIF1, AMPD3, DRGX, CREBBP, SYBU, ATG5, SCN1A, SIRT2, SSH1, ZNF444, ABAT, LARS1, TERT, ZFPM1, DNAJC17, VPS11, HPD, PCBD1,
SLC18A1, FHL2, BTBD10, ACACB, ENKUR, CALCOCO1, CNTNAP4, ZNF605, ATP2B3, EYA1, ZNF829, LATS1, SCLT1, MFSD6, PRG2, ZNF253, SYF2, DCTN1, HTN1, TET2, PLA2R1, FAM124B, BTLA, IGSF3, STXBP5,
ATP2C1, TSHZ2, SMPD3, DOCK9, PIKFYVE, JAKMIP2, USP9X, TMEM115, ARID5B, ABCF2, RMDN3, CCDC167, CLDN5, DLC1, PRR14L, ID2, GPBP1L1, ZNF410, WDR74, GADD45A, CLEC16A, RNASEH2C, ANGPT2, ZNF223, XAF1,
DUOX1, DNAH8, DAB2IP, GABRG2, CEP131, MCM3, TNFRSF19, DCN, F8, PDE4D, TMCC1, DNAJB8, IFRD2, RXRA, NTHL1, RGS5, PDE3A, GRIN2D, FBXO9, MYLK4, DENND1A, RANBP17, MAFK, HDX, STAU1,
LRRN4, SCAF1, KSR1, TP53BP1, HEATR4, NRP1, TLE3, SGSM3, RERE, FAM193A, USP5, KLHDC7B, RBFOX2, MAGI3, SRGAP2, ERRFI1, TRIM29, SLC37A3, SYNPO, DENND5B, EFNA3, LSM11, COPE, CD36, SRPK2,
NSUN6, CCBE1, SMARCA5, YLPM1, H4C3, AGAP3, INSIG1, KDM1A, GFRA3, DUSP2, SLC35B4, STXBP4, GSTP1, GSPT1, PRKCH, PPRC1, GAPVD1, ZFYVE1, GCSAM, PSME3IP1, TTC8, HIGD1C, LSMEM1, IL19, CLDND1,
APOC3, TNK2, PLA2G4D, COL14A1, CORO2B, CCDC90B, FRMPD1, PTPRR, GATA4, OSBPL1A, UNC80, CTF1, OXCT1, NEK1, XCL2, TVP23B, ZBTB18, BANP, VPS13C, MGP, DRG2, H2AC15, ZNF358, CROT, TMTC3,
SHC3, RFPL1, PDE11A, POU2F1, SYMPK, ELMOD2, GATA2

Gene set: GATA3 30127528 ChIP-Seq BE2C Human Brain Neuroblastoma
Study: PMID:30127528
